Set: phosphate-containing compound metabolic process (GO:0006796)
Species: Drosophila melanogaster
Database: FlyEnrichr library GO Biological Process 2018
Set type: genes annotated to a Gene Ontology biological process

Genes (111):
- Agpat4 (1-Acylglycerol-3-phosphate O-acyltransferase 4)
- PIP4K (Phosphatidylinositol 5-phosphate 4-kinase)
- tefu (telomere fusion)
- fab1 (fab1 kinase)
- nonC (no-on-and-no-off transient C)
- CG9449 (uncharacterized protein)
- CG17026 (uncharacterized protein)
- wun2 (wunen-2)
- CG7365 (uncharacterized protein)
- Mipp1 (Multiple inositol polyphosphate phosphatase 1)
- MKP-4 (MAPK Phosphatase 4)
- mal (maroon-like)
- Nurf-38 (Nucleosome remodeling factor - 38kD)
- Gk2 (Glycerol kinase 2)
- G6P (Glucose-6-Phosphatase)
- NT5E-2 (Ecto-5'-nucleotidase 2)
- CG9389 (uncharacterized protein)
- CG34015 (uncharacterized protein)
- CG5567 (uncharacterized protein)
- Tpi (Triose phosphate isomerase)
- CG17027 (uncharacterized protein)
- norpA (no receptor potential A)
- PTPMT1 (Protein tyrosine phosphatase, mitochondrial 1)
- Taz (Tafazzin)
- Aps (Aps pyrophosphatase)
- Alp10 (Alkaline phosphatase 10)
- dnk (deoxyribonucleoside kinase)
- Alp12 (Alkaline phosphatase 12)
- CG31145 (uncharacterized protein)
- Acph-1 (Acid phosphatase 1)
- Pgk (Phosphoglycerate kinase)
- Dgkepsilon (Diacyl glycerol kinase epsilon)
- sktl (skittles)
- CG31140 (uncharacterized protein)
- Dgk (Diacyl glycerol kinase)
- CG17294 (uncharacterized protein)
- CG17598 (uncharacterized protein)
- Mipp2 (Multiple inositol polyphosphate phosphatase 2)
- Gfat1 (Glutamine:fructose-6-phosphate aminotransferase 1)
- CG6805 (uncharacterized protein)
- fwd (four wheel drive)
- CG3534 (uncharacterized protein)
- Alp4 (Alkaline phosphatase 4)
- CG15362 (uncharacterized protein)
- wun (wunen)
- CG12746 (uncharacterized protein)
- Pgi (Phosphoglucose isomerase)
- cN-IIIB (cytosolic 5'-nucleotidase IIIB)
- Agpat3 (1-Acylglycerol-3-phosphate O-acyltransferase 3)
- PIP5K59B (Phosphatidylinositol 4-phosphate 5-kinase 59B)
- Alp11 (Alkaline phosphatase 11)
- dco (discs overgrown)
- mei-41 (meiotic 41)
- CG9451 (uncharacterized protein)
- CG34384 (uncharacterized protein)
- ptc (patched)
- Aptx (aprataxin)
- CG14034 (uncharacterized protein)
- csw (corkscrew)
- CG8298 (uncharacterized protein)
- CG15739 (uncharacterized protein)
- CG9391 (uncharacterized protein)
- CG3544 (uncharacterized protein)
- CG9784 (uncharacterized protein)
- CG11425 (uncharacterized protein)
- Pfrx (6-phosphofructo-2-kinase)
- CG32488 (uncharacterized protein)
- CG6656 (uncharacterized protein)
- Gbp1 (Growth-blocking peptide 1)
- Alp1 (Alkaline phosphatase 1)
- CG3631 (uncharacterized protein)
- CG10352 (uncharacterized protein)
- CG11029 (uncharacterized protein)
- CG3292
- Pi4KIIIalpha (Phosphatidylinositol 4-kinase III alpha)
- Sk1 (Sphingosine kinase 1)
- INPP5E (Inositol polyphosphate 5-phosphatase E)
- eas (easily shocked)
- CG9452 (uncharacterized protein)
- CG1271 (uncharacterized protein)
- CG11438 (uncharacterized protein)
- Alp2 (Alkaline phosphatase 2)
- rdgA (retinal degeneration A)
- CG17029 (uncharacterized protein)
- CG17028 (uncharacterized protein)
- mTor (mechanistic Target of rapamycin)
- fig (fos intronic gene)
- Alp9 (Alkaline phosphatase 9)
- alph (alphabet)
- CG2201 (uncharacterized protein)
- phu (phurba tashi)
- Gk1 (Glycerol kinase 1)
- CG11291 (uncharacterized protein)
- Alp8 (Alkaline phosphatase 8)
- Alp5 (Alkaline phosphatase 5)
- Sk2 (Sphingosine kinase 2)
- Epp (Ecdysteroid phosphate phosphatase)
- fbp (fructose-1,6-bisphosphatase)
- CG11426 (uncharacterized protein)
- CG32487 (uncharacterized protein)
- CG5577 (uncharacterized protein)
- laza (lazaro)
- CG2680 (uncharacterized protein)
- sws (swiss cheese)
- CG11437 (uncharacterized protein)
- Gfat2 (Glutamine:fructose-6-phosphate aminotransferase 2)
- CG15385 (uncharacterized protein)
- CG1809
- Argk1 (Arginine kinase 1)
- CG15743 (uncharacterized protein)
- Zw (Zwischenferment)
